GO term: voltage-gated monoatomic anion channel activity
Species: Xenopus tropicalis
Database: Gene Ontology annotations
Description: Enables the transmembrane transfer of an anion by a voltage-gated channel. An anion is a negatively charged ion. A voltage-gated channel is a channel whose open state is dependent on the voltage across the membrane in which it is embedded.
Identifier: GO:0008308
Parent terms: is a voltage-gated monoatomic ion channel activity; is a monoatomic anion channel activity
Child terms with annotated genes: voltage-gated chloride channel activity (10)
Aspect: molecular function
Evidence codes: IBA biological aspect of ancestor; IEA electronic annotation; ISS sequence or structural similarity

Genes annotated directly (6):
- elf2 (E74 like ETS transcription factor 2): enables, IBA
- gpr89b (G protein-coupled receptor 89B): enables, IBA
- tmem87b (transmembrane protein 87B): enables, ISS
- vdac1 (voltage-dependent anion channel 1): enables, IEA; IBA
- vdac2 (voltage-dependent anion channel 2): enables, IEA; IBA
- vdac3 (voltage-dependent anion channel 3): enables, IEA; IBA

Further genes annotated to more specific terms (10):
clcn1 clcnkb tmc4 clcn5 LOC116412401 clcn3 clcn4 clcn2 clcn6 clcnka
